low molecular weight proteinuria with hypercalciuric nephrocalcinosis
Saccharomyces cerevisiae S288C, Alliance of Genome Resources disease annotations

A Dent disease characterized by elevated levels of low molecular weight proteins in the urine, hypercalciuria, and nephrocalcinosis that has material basis in hemizygous or homozygous mutation in the CLCN5 gene on chromosome Xp11.22.

Identifier: DOID:0111815
Synonyms: low molecular weight proteinuria with hypercalciuria and nephrocalcinosis
Parent terms: is a Dent disease; is a nephrocalcinosis; is a Hypercalciuria
Evidence codes: IEA electronic annotation

Associated genes (1):
- GEF1 (Gef1p): implicated via orthology, IEA based on CLCN5 (Hsa), ClC-c (Dme)
